Disease: ovarian dysfunction
Species: Rattus norvegicus
Database: Alliance of Genome Resources disease annotations
Description: An ovarian disease that is characterized by irregular or absent ovulation.
Identifier: DOID:1414
Parent terms: is a ovarian disease
Child terms with annotated genes: premature menopause (3); polycystic ovary syndrome (51)
Evidence codes: IEA electronic annotation

Associated genes (1):
- Cox15 (cytochrome c oxidase assembly factor COX15): implicated via orthology, IEA based on COX15 (Sce)

Further genes annotated to more specific terms (54):
Ccnd1 Ar Hsd17b7 Ncoa4 Atp5f1b Hsd3b1 Adra1d Adrb3 Slpi Ncor1 Ngf Adra1a Hsd3b2 Akt2 Hsd3b5-ps1 Capn10 Gpx3 Hmgcr Ncoa2 Amh Rarres2 Polg Cyp1a1 Bcl2 Hsd3b3
Serpine1 Cd36 Comt Akr1c3 Mmp2 Nr3c1 Star Adra1b Pde4d Vegfa Adipoq Cyp17a1 Gip Abca1 Ccnd3 Fst Nr3c2 Ccnd2 Th Igf1 Tnfsf10 Anxa1 Pgr Vdr Adrb2
Ngfr Pecam1 Hsd3b5 Cyp19a1
